Organism: Mus musculus
Source: Enrichr library TargetScan microRNA 2017
Set type: predicted targets of a microRNA
Resource: http://www.targetscan.org/

Genes (1210):
1700024G13Rik, 2900026A02Rik, 4933427D14Rik, A1cf, Abca1, Abca5, Abcc4, Dcc, Abhd13, Abhd15, Abhd4, Abhd5, Abt1, Acer2, Acer3, Ache, Acox1, Acsl5, Acsl6, Acsm3, Acvr2b, Adam12, Adam22, Adamts5, Adamts6,
Adat1, Adcy1, Adgrd1, Adgrf3, Adgrl1, Afap1, Afdn, Aff2, Aggf1, Ahr, Ak2, Ak3, Akirin1, Akr1b1, Aldh3a2, Alg10, Alk, Alpk3, Alx4, Amd1, Amotl1, Amt, Angpt2, Angptl2, Ank,
Ank2, Ankrd13c, Ankrd29, Ankrd33b, Ankrd44, Ankrd50, Ano7, Anxa2, Ap3m1, Ap3m2, Ap3s2, Apba1, Appl1, Aqp11, Aqp6, Aqp7, Arap2, Arf3, Arhgap29, Arhgap33, Arhgap42, Arhgap6, Arhgef37, Arhgef38, Arhgef39,
Arhgef40, Arhgef5, Arhgef9, Arid5b, Arl14, Arl15, Armcx6, Arsk, Artn, Asb1, Ascl1, Asrgl1, Astn1, Asxl2, Atf3, Atf7, Atp10b, Atp2b3, Atp4a, Atp4b, Atp6v0a1, Atxn1, Atxn1l, B3gnt2, B3gnt9,
B4galnt3, Bag1, BAGE2, BAGE3, BAGE4, BAGE5, Bahcc1, Bak1, Bbip1, Bcl2, Bcl6, Bcl7a, Bdnf, Bicral, Bin3, Bloc1s2, Bmpr1b, Bmpr2, Borcs5, Btbd1, Btbd7, Btk, Btn1a1, C10ORF105, C10ORF111,
C10ORF55, C11ORF52, C11ORF57, C12ORF29, C15ORF38-AP3S2, C16ORF54, C1galt1, C1ORF21, C1ORF52, C1ql3, C2cd2, C3ORF22, C3ORF70, C5ORF24, C6ORF120, C6ORF89, C9ORF139, C9ORF152, C9ORF47, C9ORF66, Ca8, Cacna1c, Cacna1e, Cacnb1, Cadm4,
Cald1, Camk2a, CASC10, Cask, Cbll1, CBWD2, CBWD3, CBWD5, CBWD6, Cbx2, Ccbe1, Ccdc141, Ccdc50, Ccdc68, Ccdc88c, Ccdc93, Ccl2, Ccn2, Ccne2, Ccnj, Ccnt2, Ccr2, Cd2ap, Cd44, Cd59a,
Cd83, Cd9, Cdc20b, Cdc42se2, Cdh12, Cdh2, Cdh6, Cdk5r1, Cdk6, Cdkn2b, Ceacam1, Cep57l1, CES3, Cfap97, Chchd3, Chl1, Chtop, Ciao3, Cisd1, Clca2, Clcn6, Cldn18, Cldn19, Cldn4, Cldnd1,
Clint1, Clip4, Clspn, Cmklr2, Cmtm4, Cmtr1, Cnksr3, Cnr1, Cntnap2, Cntnap3, CNTNAP3B, Cog5, Col15a1, Col19a1, Col24a1, Col4a1, Col4a3, Col4a4, Col7a1, Col8a2, Cops2, Corin, Coro2a, Cox16, Cped1,
Cplx1, Cpped1, Creb5, Creg1, Creld1, Cripto, Crppa, Crtap, Cs, Csf2rb, Csgalnact2, Csmd3, Csnk2a1, Ctrl, Ctsc, Cubn, Cul4b, Cux1, Cx3cr1, Cxcl2, Cxcl3, Cxcl5, Cyb5d1, Cyb5r1, Ahrr,
Cyp4v3, Cyyr1, Dach1, Dcaf12l1, Dcaf17, Dcn, Dcp1a, Dctn1, Dctn4, Dcun1d3, Dcun1d5, Dcx, Ddit4l, Ddx21, Ddx3x, Ddx6, Dennd10, Dennd1b, Depdc1a, Dgkd, Dgke, Dhdds, Dhrs11, Dhx29, Diaph2,
Dido1, Dipk1a, Diras2, Disc1, Dkk3, Dlgap4, Dmrt3, Dnajb12, Dnajb14, Dnajb9, Dnajc15, Dnajc27, Dnajc3, Dnajc5, Dnali1, Dnm3, Dock5, Dok6, Dpy19l1, Dpysl3, Dsc2, Dtx1, Dtx4, Duox1, Dvl3,
Dync1li2, Dyrk1a, Dyrk1b, Dzip3, Ece1, Ednrb, Eef2k, Efna5, Efnb1, Egr2, Eif3a, Eif4e, Eif4e3, Elf1, Elf3, Elf5, Elk4, Elmo1, Eln, Elovl6, Enoph1, Enpep, Enpp4, Enpp6, Entr1,
Entrep2, Eny2, Epb41l3, Epb41l4b, Epb41l5, Epha3, Ephb2, Ephb4, EPPIN-WFDC6, Eps15, Erbb3, Erc2, Ercc6l2, Eri1, Ermp1, Ero1b, Esrp1, Esrrg, Etv1, Etv4, Exoc5, F13b, F5, Fabp4, Faf2,
Fam107b, Fam114a1, Fam13c, FAM180B, Fam3b, Fam53c, Fam91a1, Fat3, Fbxo42, Fcamr, Fcgr2b, Fgb, Fgf15, Fgf2, Fiz1, Fkrp, Flt4, Fmn1, Fmnl3, Fndc11, Fndc5, Fosl2, Foxe1, Foxl2, Foxp2,
Fstl4, Fuca1, Fuca2, Fxyd6, Fyco1, Fzd10, Fzd3, G2e3, Gabra4, Gabra6, GAGE1, Galnt16, Galnt17, Gars1, Gata3, Gcnt4, Gcsam, Gdap1, Gdap2, Gdpd4, Gfap, Gfpt1, Gfpt2, Gfral, Ggact,
Gja3, Gk, Gk5, Glg1, Gm14569, Gnb1l, Gnb5, Gng2, Gng4, Golga1, Golph3, Golt1b, Got1, Gpbp1, Gpr4, Gprin3, Gpx8, Grhl1, Gria1, Gria2, Grid1, Grin2a, Grm5, Grpel2, Gsdma,
Gtf2h1, Gucd1, H3f3a, H6pd, Hapln1, Hccs, Hdgf, Hdx, Hebp1, Heca, Hepacam, Hephl1, Hhla1, HHLA2, Hint3, Hipk2, Hmbs, Hmgb1, Hmgxb4, Hnf1a, Hnrnpa3, Cpd, Hoxa13, Hoxb7, Hpcal4,
Hs3st3a1, Hs3st4, Hsf4, Hspa13, Htr1f, Ice2, Id4, Iffo2, Ifit1, Ifnar2, Ifrd1, Ift80, Igf1, Igf2bp2, Igf2bp3, Igfbp5, Igfbp7, Ikzf2, Il17ra, Il17rd, Il1rap, Il22ra1, Il33, Impact, Inka2,
Inpp5d, Insr, Ip6k1, Ipcef1, Ipp, Ippk, Iqce, Iqch, Irak1, Irf2, Irf8, Irx2, Isoc1, ISY1-RAB43, Itch, Itgb8, Itpk1, Itpka, Itpr1, Itprip, Jarid2, Jazf1, Jcad, Jmjd6, Jmy,
Jrkl, Jup, Kat2b, Katnbl1, Katnip, Kazn, Kbtbd6, Kcnc1, Kcnd2, Kcng4, Elk1, Kcnj11, Kcnj5, Kcnk15, Kcnk3, Kcnma1, Kctd1, Kctd21, Kdelr1, Kdm2a, Kdm4c, Kdm5b, Khk, KIAA0408, KIAA1211,
KIAA1211L, KIAA1324L, KIAA1522, Kif24, Kif3c, Kirrel3, Klf10, Klf3, Klf6, Klhl12, Klhl23, Klhl24, Klhl31, Klk6, Kras, Kremen1, Krt12, Krt73, KRTAP10-8, KRTAP2-2, KRTAP4-12, Ksr2, Ky, Lacc1, Lair1,
Lama3, Lamp2, Lamtor3, Lancl1, Lancl2, Larp4, Nrl, Lcor, Ldlr, Lenep, Leng8, Lhfpl3, Lhx6, Limd1, Lin28b, Lmln, Lmo4, Lonrf1, Lpcat1, Lpin2, Lpp, Lrba, Lrch2, Lrp12, Lrrc58,
Lrrc59, Lrrc8c, Lta, Luzp1, Lynx1, Lypd6b, M6pr, Mal2, Map2, Map3k13, Map3k2, Gck, Map7, Map7d3, Map9, Mapk10, Mapt, Marchf1, Marcks, Marf1, Matr3, Mavs, Max, Mbd1, Mbd2,
Mbnl1, Mcc, Mcee, Mcf2l, Mcm4, Mcph1, Mctp2, Mcts1, Mdfic, Mdm4, Mecom, Med11, Med13, Mef2a, Mef2d, Mep1a, Mfap3, Mfap3l, Mgat4a, Mgll, Micu3, Mitf, Mlana, Mlf2, Mllt10,
Mlx, Mmd, Mmp15, Mmp16, Mob1b, Mocs1, Morc1, Mpz, Mrpl17, Mrpl22, Mrto4, Msl3, Msmo1, Msn, Msr1, mt-Tp, Mtap, Mtcl3, Mtmr9, Mtor, Mtpap, Mucl3, Mylk4, Myo1e, Myo1d,
Myo5a, Myot, Myrip, N4bp3, Naa15, Naa20, Nab1, Nabp2, Nadk2, Nampt, Nanos1, Nap1l3, Napb, Nars1, Ncan, Ncbp1, Ncor1, Ncstn, Ndfip2, Ndor1, Ndrg1, Ndst1, Ndufb4, Nebl, Neto1,
Nfat5, Nfatc3, Nfia, Nhsl1, Nicn1, Nipa1, Nipal3, Nkain4, Nkd1, Nkiras2, Nkx2-9, Nln, Nlrc3, Nmt2, Nod1, Nol4, NOTCH2NL, Nova1, Nox1, Npat, Nphp1, Cnp, Npr3, Nptxr, Nr2c2,
Nr3c1, Nr5a2, Nrcam, Nrxn1, Nsd2, Ntm, Ntn1, Ntsr1, Nudt15, Nufip2, Nxph4, Nxt2, Odf2, Oit3, Olfm3, Olfml2a, Onecut2, Ophn1, Or13a1, Osgin2, Ostm1, Otc, Otud3, Otud7b, Oxa1l,
Oxct1, Pabpc1l2a, Pabpc1l2b, Pakap, Pappa, Paqr3, Paqr9, Pard3, Pard3b, Parp11, Parva, Pax2, Pax6, PBOV1, Pbx1, Pcdh18, Pcdh20, Pcdh7, Pcdhb13, Pcdhb4, Pcdhb6, Pcgf6, Pclo, Pcsk1, Pcsk6,
Pcsk9, Pctp, Pcyt1b, Pde11a, Pde1b, Pde5a, Pde7a, Pde8a, Pdik1l, Pdk3, Pdpr, Pds5b, Pdzd9, Peak1, Pebp4, Pecam1, Peli2, Pfkfb2, Pgap1, Pgk1, Pgp, Pgpep1, Pgr, Phc3, Phf8, Phip,
Phyhip, Pigk, Pigl, Pign, Pik3cd, Pitx1, Pja2, Pkia, Pklr, Pla2g12a, Plaa, Plaat5, Plag1, Plagl2, Plat, Plcb3, Pld1, Pld3, Plec, Plod1, Plpp3, Plxna2, Plxna4, Pmepa1, Pou6f1,
Ppa1, Pphln1, Ppip5k1, Ppm1j, Ppp1r12b, Ppp1r16b, Ppp1r1a, Ppp1r9a, Ppp4r3b, Prcd, Prdx1, Prelid2, Prepl, Mbp, Prkcq, Pkd2, Prkg2, Prlr, Prodh, Prok1, Prpf38b, Prpf4b, Prrc2c, Prrg1, Prrg4,
Ptger3, Ptges3, Ptk7, Ptp4a1, Ptpn2, Ptprg, Ptprt, Pum2, Purb, Purg, Pvrig, Pxdn, Rab10, Rab11a, Rab2b, Rab37, Rab3b, Rab3gap1, Rab3ip, Rab40c, Rab43, Rabgef1, Rad51b, Rad52, Rala,
Ralb, Ranbp10, Rap1gap2, Rap1gds1, Rapgef1, Rapgef4, Rapgefl1, Rasal2, Raver2, Rbbp9, Rbfox2, Rbm20, Rbm41, Rbms3, Rbsn, Dsc1, Rerg, Ret, Rfwd3, Rgs6, Rgs7bp, Rhbdf1, Rhobtb1, Rhoh, Ric1,
Rimkla, Rims1, Rint1, Riok3, Riox1, Rnase4, Rnf14, Rnf144a, Rnf150, Rnf19a, Rnf2, Robo2, Rora, Rorb, Rpgrip1l, Rps28, Rps6ka5, Rrm2b, Rrp15, RSPH3, Rspo3, Rtp2, Rusc2, Rybp, Ryr2,
S100a2, S1pr3, S2bpcox16, Sack1h, Samd12, Samd8, Sar1b, Sash3, Sbno1, Cd36, Scg3, Scml4, Scn2b, Scoc, Sec14l1, Sec62, Sema6d, Septin2, Septin3, Serf2, Serp1, Serpinb8, Sertm1, Sestd1, Sgcb,
Sgcd, Sgms2, Sh2b1, Sh3glb1, Sh3kbp1, Sh3rf2, Shank3, She, Shisa7, Shisal1, Shroom4, Sigmar1, Sike1, Sirt5, Six1, Six4, Skap2, Ski, Slc12a1, Slc15a5, Slc16a14, Slc16a9, Slc17a2, Slc19a1, Slc1a7,
Slc25a35, Slc29a4, Slc2a13, Slc31a1, Slc34a3, Slc35f3, Slc35f6, Slc36a1, Slc36a2, Slc36a3, Slc37a2, Slc38a12, Slc39a1, Slc39a10, Slc44a5, Slc4a1, Slc72a1, Slc7a11, Slc7a14, Slc8a2, Slc9a2, Slc9a6, Slirp, Slpi, Smad2,
Smarcad1, Smcr8, Smg5, Smox, Smyd1, Snap29, Snrnp48, Snx18, Snx31, Sorcs1, Sp1, Spaca1, Spag9, Spats2l, Specc1l, Spire1, Spock2, Spon1, Sprn, Srek1ip1, Srgap3, Srrm2, Srrm4, Ssr1, St3gal1,
St8sia1, St8sia2, Stard3, Stc1, Stc2, Stk10, Stn1, Strn, Stx18, Stxbp5l, Sub1, Sumo2, Sun1, Supt16, Suv39h2, Svep1, Svip, Syk, Syn2, Syncrip, Syndig1, Synpo2, Syt6, Syt7, Tab1,
Tada2b, Taf5, Taf5l, Taf9b, Tango6, Tank, Taok1, Tbc1d12, Tbc1d5, Tbkbp1, Tbl1xr1, Tbl2, Tbx21, Tcfl5, Tchp, Tead1, Tef, Tent2, Tent5d, Tfap2c, Tfdp2, Tgfbr2, Thap2, Thbs2, Thrb,
Thsd4, Tia1, Tktl2, Tlcd4, Tm9sf4, Tmbim6, Tmcc1, Tmcc2, Tmem109, Tmem117, Tmem121, Tmem129, Tmem135, Tmem154, Tmem164, Tmem185a, TMEM189-UBE2V1, Tmem200a, Tmem245, Tmem250, TMEM257, Tmem26, Tmem260, Tmem63c, Tmem79,
Tmpo, Tmprss15, Tmprss2, Tmtc3, Tnfaip8l2, Tnfrsf11a, Tnfrsf21, Tnfsf15, Tnfsf8, Tor1b, TP63, TPD52L3, Tpm2, Tpm3, Tpp1, Tppp, Traf3, Traf4, Traf5, Trak2, Trdn, Trerf1, Trim10, Trim29, Trim35,
Trim39, Trim46, Trim58, Triqk, Trpm5, Tsc1, Tshz2, Tsku, Tspan1, Tspan12, Tspan3, Tspyl5, Ttc22, Ttyh1, Ttyh3, Tufm, TVP23C, Txlna, Txlng, Txndc15, Txnrd3, Tyw5, U2surp, Uaca, Ubash3b,
Ube2d4, Ube2v1, Ubiad1, Ubn2, Ubxn2b, Ulk2, Unc5c, Usp24, Usp37, Usp51, Ust, UTP14C, Vapb, Vcl, Vcpip1, Vegfa, Vegfc, Vezf1, Vipr1, Vit, Vps35, Vps37c, Vsig1, Vsig10, Vstm4,
Vwa1, Vwa3a, Wars1, Wdfy3, Wdhd1, Wdr41, Wipf1, Wipf2, Wnk4, Wnt10b, Wnt11, Wscd2, Wtip, Wwp2, Xk, Yaf2, Ydjc, Yipf1, Yod1, Zbtb10, Zbtb24, Zbtb34, Zbtb38, Zbtb7a, Zc3h11a,
Zc3h12b, Zcchc24, Zcchc3, Zdhhc1, Zdhhc15, Zdhhc18, Zeb2, Zfp12, Zfp148, Zfp407, Zfp516, Zfp609, Zfp618, Zfp639, Zfp64, Zfp652, Zfp668, Zfp703, Zfp704, Zfp746, Zfp770, Zfp784, Zfp800, Zfp82, Zkscan3,
Zmym4, ZNF398, ZNF576, ZNF605, ZNF831, Zng1, Zscan12, Zyg11b, Zzz3

Gene list: mmu-miR-1951
